Disease: renal cell carcinoma
Species: Homo sapiens
Database: GenCC gene-disease validity submissions
Identifier: MONDO:0005086

Genes (9):
- BAP1 (BRCA1 associated deubiquitinase 1): strong (autosomal dominant, Genomics England PanelApp)
- CDKN2B (cyclin dependent kinase inhibitor 2B): moderate (autosomal dominant, Genomics England PanelApp)
- MITF (melanocyte inducing transcription factor): moderate (autosomal dominant, Genomics England PanelApp)
- PTEN (phosphatase and tensin homolog): moderate (autosomal dominant, Genomics England PanelApp)
- SDHB (succinate dehydrogenase complex iron sulfur subunit B): strong (autosomal dominant, Genomics England PanelApp)
- SDHC (succinate dehydrogenase complex subunit C): moderate (autosomal dominant, Genomics England PanelApp)
- SDHD (succinate dehydrogenase complex subunit D): moderate (autosomal dominant, Genomics England PanelApp)
- TMEM127 (transmembrane protein 127): moderate (autosomal dominant, Genomics England PanelApp)
- VHL (von Hippel-Lindau tumor suppressor): strong (autosomal dominant, Genomics England PanelApp)
